Organism: Mus musculus
Source: Alliance of Genome Resources disease annotations
Evidence codes: IEA electronic annotation

Associated genes (12):
- Ccr5 (C-C motif chemokine receptor 5): marker via orthology, IEA based on CCR5 (Hsa)
- Il33 (interleukin 33): marker via orthology, IEA based on IL33 (Hsa)
- Tlr4 (toll-like receptor 4): marker via orthology, IEA based on TLR4 (Hsa)
- Ada (adenosine deaminase): marker via orthology, IEA based on ADA (Hsa)
- Foxp3 (forkhead box P3): marker via orthology, IEA based on FOXP3 (Hsa)
- Il27 (interleukin 27): marker via orthology, IEA based on IL27 (Hsa)
- Ccl22 (C-C motif chemokine ligand 22): marker via orthology, IEA based on CCL22 (Hsa)
- Tnc (tenascin C): marker via orthology, IEA based on TNC (Hsa)
- Il1b (interleukin 1 beta): implicated via orthology, IEA based on IL1B (Hsa)
- Il1rn (interleukin 1 receptor antagonist): implicated via orthology, IEA based on IL1RN (Hsa)
- Mmp9 (matrix metallopeptidase 9): marker via orthology, IEA based on MMP9 (Hsa)
- Ccr2 (C-C motif chemokine receptor 2): implicated via orthology, IEA based on CCR2 (Hsa)

Disease: pleural tuberculosis
An extrapulmonary tuberculosis that results in lymphocyte-predominant exudative pleural effusion, located in pleura. This results from an allergic response to tuberculoprotein causing the permeabiltity of the pleural vasculature to alter leading to a sub-pleural caseous focus rupture into the pleural sac.
Identifier: DOID:106
Synonyms: Pearly disease; pleural tuberculoses; tuberculosis of pleura; tuberculous pleurisy; tuberculous pleurisy in primary progressive tuberculosis; tuberculous pleuritis
Parent terms: is a extrapulmonary tuberculosis; is a allergic disease; is a pleural disease; is a Respiratory Tract Infections
